GO term: sulfur compound metabolic process
Species: Pseudomonas aeruginosa PAO1
Database: Gene Ontology annotations
Description: The chemical reactions and pathways involving the nonmetallic element sulfur or compounds that contain sulfur, such as the amino acids methionine and cysteine or the tripeptide glutathione.
Identifier: GO:0006790
Synonyms: sulfur metabolism; sulphur metabolic process; sulphur metabolism
Parent terms: is a metabolic process
Child terms with annotated genes: sulfur amino acid metabolic process (25); sulfate assimilation (9); acyl-CoA metabolic process (23); glutathione metabolic process (12); biotin metabolic process (12); lipoate metabolic process (2); coenzyme A metabolic process (4); dodecyl sulfate metabolic process (1); alkanesulfonate metabolic process (7); thiamine-containing compound metabolic process (9); sulfur compound biosynthetic process (69); sulfur compound catabolic process (11); S-adenosylmethionine metabolic process (7); 3'-phosphoadenosine 5'-phosphosulfate metabolic process (1); thiazole metabolic process (2); hydrogen sulfide metabolic process (4)
Aspect: biological process
Evidence codes: IBA biological aspect of ancestor; IEA electronic annotation

Genes annotated directly (2):
- cysN (bifunctional sulfate adenylyltransferase subunit 1/adenylylsulfate kinase): involved in, IEA; IBA
- cysQ (3'(2'),5'-bisphosphate nucleotidase CysQ): involved in, IEA

Genes annotated directly: involved in, IBA (5):
cysP PA0194 PA2310 sbp tauD

Further genes annotated to more specific terms (105):
- PA2473 (glutathione S-transferase)
- cysK (cysteine synthase A)
- PA5313 (omega amino acid--pyruvate transaminase)
- lipA (lactonizing lipase)
- PA3667 (cysteine desulfurase)
- acsB (acetyl-CoA synthetase)
- PA3513 (hypothetical protein)
- cysH (phosphoadenosine phosphosulfate reductase)
- gshA (glutamate--cysteine ligase)
- PA3169 (methylthioribose-1-phosphate isomerase)
- thiL (thiamine monophosphate kinase)
- bioA (adenosylmethionine--8-amino-7-oxononanoate aminotransferase BioA)
- metY (O-acetylhomoserine aminocarboxypropyltransferase)
- ackA (acetate kinase)
- coaD (phosphopantetheine adenylyltransferase)
- cysE (O-acetylserine synthase)
- PA0380 (sulfur carrier protein ThiS)
- PA2693 (acyl-CoA thioesterase)
- metF (5,10-methylenetetrahydrofolate reductase)
- acsA1
- sahH (adenosylhomocysteinase)
- sdsA1 (SDS hydrolase SdsA1)
- thiD (phosphomethylpyrimidine kinase)
- pta (phosphate acetyltransferase)
- bioB (biotin synthase)
- PA2104 (cysteine synthase)
- maiA (maleylacetoacetate isomerase)
- PA4401 (glutathione S-transferase)
- cysM (cysteine synthase B)
- sucC (succinyl-CoA ligase subunit beta)
- pchA (salicylate biosynthesis isochorismate synthase)
- metZ (O-succinylhomoserine sulfhydrylase)
- PA3844 (hypothetical protein)
- PA3446 (NAD(P)H-dependent FMN reductase)
- PA2598 (hypothetical protein)
- PA5519 (acyl-CoA thioesterase)
- tesB (acyl-CoA thioesterase II)
- ggt (gamma-glutamyltranspeptidase)
- PA5445 (coenzyme A transferase)
- coaE (dephospho-CoA kinase)
- msuD (methanesulfonate monooxygenase)
- PA0400 (cystathionine gamma-lyase)
- PA3954 (hypothetical protein)
- gshB (glutathione synthetase)
- dxs (1-deoxy-D-xylulose-5-phosphate synthase)
- metE (5-methyltetrahydropteroyltriglutamate--homocysteine methyltransferase)
- cysC (adenylyl-sulfate kinase)
- thiG (thiazole synthase)
- cysI (sulfite reductase)
- PA0449 (acyl-CoA thioesterase)
- PA0503 (biotin synthesis protein BioC)
- cysD (sulfate adenylyltransferase subunit 2)
- PA2915 (hypothetical protein)
- PA4279 (pantothenate kinase)
- rhlA (rhamnosyltransferase subunit A)
- PA4805 (hypothetical protein)
- metXS
- spuC (aminotransferase)
- PA1684 (acireductone dioxygenase)
- PA0132 (beta alanine--pyruvate transaminase)
- PA4548 (D-amino acid oxidase)
- PA3389 (ring-cleaving dioxygenase)
- bioF (8-amino-7-oxononanoate synthase)
- PA3444 (alkanesulfonate monooxygenase)
- metK (S-adenosylmethionine synthetase)
- coaC (bifunctional phosphopantothenoylcysteine decarboxylase/phosphopantothenate synthase)
- PA1683 (methylthioribulose-1-phosphate dehydratase)
- PA0221 (aminotransferase)
- PA4150 (dehydrogenase E1 component)
- asd (aspartate-semialdehyde dehydrogenase)
- mtnC
- PA1061 (hypothetical protein)
- PA2090 (hypothetical protein)
- PA2871 (hypothetical protein)
- accC (acetyl-CoA carboxylase biotin carboxylase subunit)
- accA (acetyl-CoA carboxylase carboxyltransferase subunit alpha)
- thiC (thiamine biosynthesis protein ThiC)
- PA4286 (hypothetical protein)
- PA0361 (gamma-glutamyltranspeptidase)
- PA0473 (glutathione S-transferase)
- hom (homoserine dehydrogenase)
- PA0730 ((R)-3-hydroxydecanoyl-ACP:CoA transacylase)
- thiI (thiamine biosynthesis protein ThiI)
- PA2600 (hypothetical protein)
- PA2906 (oxidoreductase)
- gcdH (glutaryl-CoA dehydrogenase)
- PA0846 (sulfate transporter CysZ)
- metH (B12-dependent methionine synthase)
- bioD (ATP-dependent dethiobiotin synthetase BioD)
- PA5436 (acetyl-CoA carboxylase subunit alpha)
- pchC (pyochelin biosynthetic protein PchC)
- PA0118 (hypothetical protein)
- PA4130 (sulfite/nitrite reductase)
- pchB (isochorismate-pyruvate lyase)
- PA0467 (hypothetical protein)
- PA2555 (AMP-binding protein)
- cysB (transcriptional regulator CysB)
- PA3741 (acyl-CoA thioesterase)
- aceF (dihydrolipoamide acetyltransferase)
- PA0399 (cystathionine beta-synthase)
- PA3417 (pyruvate dehydrogenase E1 component subunit alpha)
- thiE (thiamine-phosphate pyrophosphorylase)
- PA5371 (acyl-CoA thioesterase)
- accD (acetyl-CoA carboxylase carboxyltransferase subunit beta)
- PA3004 (S-methyl-5'-thioinosine phosphorylase)
